microRNA set: GAUUUCA
Species: Rattus norvegicus
Database: miEAA, miRBase Seed family mature

microRNAs (1):
rno-miR-3556a
